Organism: Bos taurus
Source: Gene Ontology annotations
Aspect: molecular function
Further genes annotated only to more specific terms: 1761
Evidence codes: IBA biological aspect of ancestor; IEA electronic annotation; ISS sequence or structural similarity

Genes annotated directly (4):
- AADACL4 (arylacetamide deacetylase like 4): enables, IEA; IBA
- HINT1 (histidine triad nucleotide binding protein 1): enables, ISS; IBA
- LOC528748 (arylacetamide deacetylase-like 2): enables, IEA; IBA
- ABHD14B (abhydrolase domain containing 14B): enables, IBA; IEA

Genes annotated directly: enables, IEA (444):
A0A1R3UGP4, A0A3Q1M9V7, A0A3Q1MEU3, A0AAA9SGT7, A0AAA9SLW0, A0AAA9SYG2, A0AAA9T4D8, A0AAA9TSS4, A0ABI0NQP1, AADAC, AADACL3, ABHD4, ACHE, ACMSD, ACP5, ACP7, ACR, ACY1, ACYP1, ACYP2, ADAT2, ADPRM, AGA, AICDA, AMDHD1,
AMDHD2, APOBEC1, APOBEC3H, APOBEC3Z1, ASRGL1, ATRX, ATXN3, BLM, BRIP1, BTAF1, BTD, C1R, C1RL, C1S, CAD, CAPN10, CAPN11, CAPN12, CAPN13, CAPN14, CAPN15, CAPN3, CAPN5, CAPN7, CAPN8,
CDA, CDADC1, CDC14A, CDC14B, CDKN3, CELA2, CELA3, CFI, CHD1, CHD1L, CHD2, CHD3, CHD4, CHD5, CHD6, CHD7, CHD8, CHD9, CMA1A, CMA1B, CMBL, CNDP1, CNDP2, CORIN, CPPED1,
CRMP1, CTRA, CTRB1, CTRB2, CTSD, DAGLA, DBR1, DCP2, DCPS, DCTD, DDX10, DDX11, DDX17, DDX18, DDX19B, DDX20, DDX21, DDX23, DDX24, DDX25, DDX27, DDX31, DDX39A, DDX3Y, DDX4,
DDX41, DDX42, DDX43, DDX46, DDX49, DDX5, DDX50, DDX51, DDX53, DDX54, DDX55, DDX56, DDX59, DDX6, DESI1, DFFB, DHX15, DHX16, DHX29, DHX30, DHX32, DHX33, DHX34, DHX35, DHX37,
DHX40, DHX57, DHX58, DHX8, DHX9, DICER1, DNAJC6, DPYS, DPYSL2, DPYSL3, DPYSL4, DPYSL5, DUSP1, DUSP11, DUSP12, DUSP13B, DUSP15, DUSP16, DUSP18, DUSP19, DUSP2, DUSP21, DUSP22, DUSP23, DUSP28,
DUSP3, DUSP4, DUSP5, DUSP7, DUSP8, DUSP9, E1B9E7, E1BG16, EIF4A2, ELANE, ENDOD1, ENDOG, ENPP1, ENPP2, ENPP3, ENTPD1, ENTPD2, ENTPD3, ENTPD4, ENTPD5, ENTPD6, ENTPD7, ENTPD8, EP400, EPM2A,
ERCC3, ERCC6, ERCC6L2, EXOG, F11, F12, F1MSR1, FANCM, FBH1, G3MWX2, GAK, GBA1, GDA, GGH, GIN1, GLB1, GZMA, GZMB, GZMK, GZMM, HELLS, HELQ, HFM1, HGFAC, HLTF,
HPN, IFIH1, INO80, KLK1, KLK10, KLK13, KLK14, KLK15, KLK4, KLK5, KLK6, KLK7, KLK8, KLK9, LIPE, LOC100125946, LOC100297709, LOC101902149, LOC101906111, LOC112446470, LOC112446693, LOC112447768, LOC281287, LOC505326, LOC505658,
LOC508858, LOC516736, LOC526769, LOC527795, LOC529047, LOC617313, LOC781146, LOC786126, LOC786948, LOC788394, LYPLA1, LYPLA2, LYPLAL1, LYSB, LYZ2, LYZL6, MASP1, MASP2, MPPE1, MPPED1, MPPED2, MRE11, MTREX, MUTYH, NANP,
NCEH1, NDST1, NDST2, NDST3, NDST4, NEIL1, NIT1, NIT2, NOTUM, NT5E, NUDT10, NUDT12, NUDT13, NUDT15, NUDT16, NUDT17, NUDT18, NUDT19, NUDT2, NUDT21, NUDT3, NUDT4, NUDT5, NUDT6, NUDT7,
NUDT9, NYNRIN, OPLAH, OTUB1, OTUB2, OVCH1, OVCH2, PLA2G4B, PLA2G4D, PLA2G4E, PLA2G4F, PLA2G6, PLCB2, PLCB4, PLCD3, PLCE1, PLCG1, PLCG2, PLCH1, PLCH2, PLCL1, PLCL2, PLCXD3, PLCZ1, PLG,
PLPP6, PM20D1, PM20D2, PNPLA1, PNPLA2, PNPLA3, PNPLA4, PNPLA6, PNPLA7, PNPLA8, POLQ, PPEF1, PPEF2, PPP1CA, PPP1CB, PPP1CC, PPP2CA, PPP2CB, PPP3CA, PPP3CB, PPP3CC, PPP4C, PPP5C, PPP6C, PROC,
PRSS12, PRSS2, PRSS21, PRSS22, PRSS27, PRSS33, PRSS36, PRSS38, PRSS41, PRSS42, PRSS44, PRSS46, PRSS48, PRSS50, PRSS53, PRSS55, PRSS56, PRSS57, PRSS59, PRSS8, PRTN3, PTEN, PTP4A2, PTPDC1, PTPN1,
PTPN11, PTPN12, PTPN14, PTPN18, PTPN2, PTPN20, PTPN21, PTPN22, PTPN23, PTPN3, PTPN4, PTPN5, PTPN6, PTPN7, PTPN9, PTPRA, PTPRB, PTPRC, PTPRD, PTPRE, PTPRG, PTPRH, PTPRJ, PTPRK, PTPRM,
PTPRN2, PTPRO, PTPRQ, PTPRR, PTPRS, PTPRT, PTPRU, PTPRV, PTPRZ1, RAD54L, RAD54L2, RBBP9, RECQL, RECQL4, RECQL5, RIDA, RIGI, RNASEH1, RNGTT, RTEL1, SKIC2, SMARCA1, SMARCA2, SMARCA4, SMARCA5,
SMPD1, SMPDL3A, SMPDL3B, SNRNP200, SRCAP, SSH1, SSH2, SSH3, ST14, TASP1, TDRD9, TMEM62, TMPPE, TMPRSS11A, TMPRSS11BNL, TMPRSS11C, TMPRSS11D, TMPRSS11E, TMPRSS11F, TMPRSS11G, TMPRSS12, TMPRSS13, TMPRSS2, TMPRSS3, TMPRSS4,
TMPRSS5, TMPRSS6, TMPRSS7, TMPRSS9, TNS2, TNS3, TPSB2, TRANK1, TRPM2, TTF2, TWNK, UPB1, UPF1, VCP, VNN1, VNN2, WRN, YTHDC2, ZRANB3

Genes annotated directly: enables, IBA (7):
EPHX4, EPHX3, OVCA2, A0A3Q1MQJ9, HINT2, TMEM86A, AFMID

GO term: hydrolase activity
Catalysis of the hydrolysis of various bonds, e.g. C-O, C-N, C-C, phosphoric anhydride bonds, etc.
Identifier: GO:0016787
Parent terms: is a catalytic activity
Child terms with annotated genes: peptidase activity (591); hydrolase activity, acting on ester bonds (636); hydrolase activity, acting on glycosyl bonds (131); hydrolase activity, acting on ether bonds (9); hydrolase activity, acting on carbon-nitrogen (but not peptide) bonds (118); hydrolase activity, acting on acid anhydrides (705); hydrolase activity, acting on carbon-carbon bonds (4); hydrolase activity, acting on phosphorus-nitrogen bonds (2); hydrolase activity, acting on sulfur-nitrogen bonds (1); serine hydrolase activity (188); protein-phosphatidylethanolamide deconjugating activity (4); hydrolase activity, acting on carbon-sulfur bonds (1); cytosine C-5 DNA demethylase activity (1); palmitoyl hydrolase activity (15)
